Organism: Homo sapiens
Source: Enrichr library Rummagene signatures
Set type: gene sets mined from supplementary tables of open-access papers
Resource: https://rummagene.com/

Labelled down (15):
- APOB (apolipoprotein B)
- APOD (apolipoprotein D)
- CHST11 (carbohydrate sulfotransferase 11)
- COL1A1 (collagen type I alpha 1 chain)
- COL5A2 (collagen type V alpha 2 chain)
- GGT7 (gamma-glutamyltransferase 7)
- GPD1 (glycerol-3-phosphate dehydrogenase 1)
- LEPR (leptin receptor)
- NPR1 (natriuretic peptide receptor 1)
- OMD (osteomodulin)
- PRKAR2B (protein kinase cAMP-dependent type II regulatory subunit beta)
- PRKCE (protein kinase C epsilon)
- PSMB10 (proteasome 20S subunit beta 10)
- PSMD5 (proteasome 26S subunit, non-ATPase 5)
- SCD (stearoyl-CoA desaturase)

Gene set: PMC9538974-JCB 202111137 TableS3.xlsx-AD16 EX527 Down Genes GO BP-Unnamed 23
Study: PMC9538974
